Organism: Saccharomyces cerevisiae S288C
Source: Saccharomyces Genome Database phenotype annotations

Genes whose perturbation gives this phenotype (5):
- SRC1 (Src1p): null, classical genetics, nitrogen starvation, 30-45% reduction in nucleophagic flux, calculated using the ratio of number of red fluorescent-only  PMID:39920277
- ATG8 (ubiquitin-like protein ATG8): null, classical genetics, nitrogen starvation, nucleophagic flux is nearly abolished, calculated using the ratio of number of red fluorescent-only  PMID:39920277
- DNM1 (dynamin-related GTPase DNM1): null, classical genetics, nitrogen starvation, 30-45% reduction in nucleophagic flux, calculated using the ratio of number of red fluorescent-only  PMID:39920277
- SCS2 (phosphatidylinositol-binding protein SCS2): null, classical genetics, nitrogen starvation, 30-45% reduction in nucleophagic flux, calculated using the ratio of number of red fluorescent-only  PMID:39920277
- ATG11 (autophagy protein ATG11): null, classical genetics, nitrogen starvation, severe attenuation of nucleophagic flux, calculated using the ratio of number of red fluorescent-onl PMID:39920277

Further genes annotated to more specific terms (1):
ATG39

Phenotype: nucleophagy: decreased
Selective degradation of nucleoplasm that occurs upon nitrogen starvation, in which parts of the nucleus and perinuclear ER are packaged into autophagosomes and delivered to the vacuole for degradation. In S. cerevisiae, Atg39p is involved in this process.
Child terms with annotated genes: nucleophagy: decreased (sirolimus) (1)
